calcium ion transmembrane transporter activity (GO:0015085)
Homo sapiens, miEAA, GO Annotations indirect mature

microRNAs (135):
- hsa-miR-6892-3p
- hsa-miR-3909
- hsa-miR-8085
- hsa-miR-181b-5p
- hsa-miR-1236-3p
- hsa-miR-670-3p
- hsa-miR-6806-5p
- hsa-miR-448
- hsa-miR-4282
- hsa-miR-26a-5p
- hsa-miR-6734-3p
- hsa-miR-6130
- hsa-miR-2276-5p
- hsa-miR-769-5p
- hsa-miR-6727-3p
- hsa-miR-6752-3p
- hsa-miR-6769b-3p
- hsa-miR-16-5p
- hsa-miR-19a-3p
- hsa-miR-17-5p
- hsa-miR-324-3p
- hsa-miR-4747-3p
- hsa-miR-519d-3p
- hsa-miR-6817-3p
- hsa-miR-513c-3p
- hsa-miR-34c-5p
- hsa-miR-3163
- hsa-miR-494-3p
- hsa-miR-4691-5p
- hsa-miR-3606-3p
- hsa-miR-218-5p
- hsa-miR-877-3p
- hsa-miR-4290
- hsa-miR-6133
- hsa-miR-204-5p
- hsa-miR-4722-3p
- hsa-miR-142-3p
- hsa-miR-93-5p
- hsa-miR-4803
- hsa-miR-6754-5p
- hsa-miR-452-3p
- hsa-miR-187-3p
- hsa-miR-1321
- hsa-miR-149-3p
- hsa-miR-6785-5p
- hsa-miR-335-5p
- hsa-miR-106b-5p
- hsa-miR-150-5p
- hsa-miR-32-5p
- hsa-miR-5193
- hsa-miR-938
- hsa-miR-5011-5p
- hsa-miR-1249-5p
- hsa-miR-367-3p
- hsa-miR-6792-3p
- hsa-miR-488-5p
- hsa-miR-4739
- hsa-miR-6083
- hsa-miR-3183
- hsa-let-7c-5p
- hsa-miR-34b-3p
- hsa-miR-6072
- hsa-miR-498-5p
- hsa-miR-340-5p
- hsa-miR-4756-5p
- hsa-miR-483-3p
- hsa-miR-4441
- hsa-miR-6127
- hsa-miR-4510
- hsa-miR-4713-5p
- hsa-miR-363-3p
- hsa-miR-127-5p
- hsa-miR-21-5p
- hsa-miR-6731-5p
- hsa-miR-211-5p
- hsa-miR-4723-3p
- hsa-miR-324-5p
- hsa-miR-642a-5p
- hsa-miR-4469
- hsa-miR-6873-3p
- hsa-miR-6886-3p
- hsa-miR-2116-3p
- hsa-miR-7113-3p
- hsa-miR-128-3p
- hsa-miR-342-5p
- hsa-miR-660-3p
- hsa-miR-7110-3p
- hsa-miR-19b-3p
- hsa-let-7a-5p
- hsa-miR-6129
- hsa-miR-6852-3p
- hsa-miR-2355-3p
- hsa-miR-195-5p
- hsa-miR-20b-5p
- hsa-miR-1238-3p
- hsa-miR-423-5p
- hsa-miR-20a-5p
- hsa-miR-6883-5p
- hsa-miR-1913
- hsa-miR-1-3p
- hsa-miR-6891-3p
- hsa-miR-532-3p
- hsa-miR-1297
- hsa-miR-6760-5p
- hsa-miR-6747-3p
- hsa-miR-6797-5p
- hsa-miR-181d-5p
- hsa-miR-26b-5p
- hsa-miR-424-5p
- hsa-miR-1277-5p
- hsa-miR-181c-5p
- hsa-miR-4465
- hsa-miR-4728-5p
- hsa-miR-92a-3p
- hsa-miR-513a-3p
- hsa-miR-18a-3p
- hsa-miR-7106-3p
- hsa-miR-4270
- hsa-miR-3667-3p
- hsa-miR-615-3p
- hsa-miR-6845-3p
- hsa-miR-92b-3p
- hsa-miR-15a-5p
- hsa-miR-676-3p
- hsa-miR-5697
- hsa-miR-6749-3p
- hsa-miR-449a
- hsa-miR-181a-5p
- hsa-miR-190a-3p
- hsa-miR-6881-3p
- hsa-miR-4328
- hsa-miR-25-3p
- hsa-miR-15b-5p
- hsa-miR-935
- hsa-miR-4793-5p
